Organism: Rattus norvegicus
Source: Gene Ontology annotations
Aspect: biological process
Evidence codes: IEA electronic annotation; ISO sequence orthology; ISS sequence or structural similarity

Genes annotated directly (6):
- Brd2 (bromodomain containing 2): involved in, ISS; IEA; ISO
- Carm1 (coactivator-associated arginine methyltransferase 1): acts upstream of or within, ISO
- Esco2 (establishment of sister chromatid cohesion N-acetyltransferase 2): acts upstream of or within, ISO
- Ezh2 (enhancer of zeste 2 polycomb repressive complex 2 subunit): acts upstream of or within, ISO
- Plk1 (polo-like kinase 1): involved in, ISS; ISO
- Spin1 (spindlin 1): involved in, ISS; ISO

Genes annotated directly: involved in, IEA; ISO (12):
Mms22l, Mcm8, Wapl, Parp1, Fam47e, Ercc6, Tonsl, Zmynd8, Rad21, Ints6, Tnrc18, Chmp7

Genes annotated directly: involved in, ISO (11):
- Daxx (death-domain associated protein)
- Aplf (aprataxin and PNKP like factor)
- Hltf (helicase-like transcription factor)
- Esr1 (estrogen receptor 1)
- Uhrf1 (ubiquitin-like with PHD and ring finger domains 1)
- Lef1 (lymphoid enhancer binding factor 1)
- Brd3 (bromodomain containing 3)
- Mcm9 (minichromosome maintenance 9 homologous recombination repair factor)
- Mrnip (MRN complex interacting protein)
- Ints8 (integrator complex subunit 8)
- Prdm16 (PR/SET domain 16)

Further genes annotated to more specific terms (5):
- Cbx5 (chromobox 5)
- Jarid2 (jumonji and AT-rich interaction domain containing 2)
- Pphln1 (periphilin 1)
- Pphln1-ps1 (periphilin 1, pseudogene 1)
- Tasor (transcription activation suppressor)

GO term: protein localization to chromatin
Any process in which a protein is transported to, or maintained at, a part of a chromosome that is organized into chromatin.
Identifier: GO:0071168
Synonyms: protein localisation to chromatin
Parent terms: is a protein localization to chromosome
Child terms with annotated genes: protein localization to heterochromatin (5)
